Organism: Sus scrofa
Source: Gene Ontology annotations
Aspect: molecular function
Evidence codes: IBA biological aspect of ancestor; IEA electronic annotation

Genes annotated directly (1):
- SIRT5 (sirtuin 5): enables, IEA; IBA

GO term: protein-succinyllysine desuccinylase activity
Catalysis of the reaction: N(6)-succinyl-L-lysyl-[protein] + NAD+ + H2O = 2''-O-succinyl-ADP-D-ribose + nicotinamide + L-lysyl-[protein].
Identifier: GO:0036055
Synonyms: peptidyl-succinyllysine desuccinylase activity
Parent terms: is a NAD-dependent protein lysine deacylase activity
